Organism: Gallus gallus
Source: Gene Ontology annotations
Aspect: biological process
Evidence codes: IEA electronic annotation

Genes annotated directly (2):
- NOTCH1 (notch 1): involved in, IEA
- HES1 (hes family bHLH transcription factor 1): involved in, IEA

GO term: negative regulation of pro-B cell differentiation
Any process that stops, prevents or reduces the frequency, rate or extent of pro-B cell differentiation.
Identifier: GO:2000974
Synonyms: negative regulation of pro-B lymphocyte differentiation
Parent terms: is a negative regulation of lymphoid progenitor cell differentiation; is a regulation of pro-B cell differentiation
Regulates: negatively regulates pro-B cell differentiation
